Set: positive regulation of nitric-oxide synthase activity
Species: Homo sapiens
Database: Harmonizome dataset GO Biological Process Annotations 2023
Description: Any process that activates or increases the activity of the enzyme nitric-oxide synthase. (Gene Ontology, GO_0051000)
Link: http://amigo.geneontology.org/amigo/term/GO_0051000
Set type: biological process
Association: gene-biological process associations from curated gene annotations
Measurement: association by literature curation

Genes (18):
- AGTR2 (angiotensin II receptor type 2)
- AKT1 (AKT serine/threonine kinase 1)
- APOE (apolipoprotein E)
- DHFR (dihydrofolate reductase)
- FCER2 (Fc epsilon receptor II)
- GCH1 (GTP cyclohydrolase 1)
- HIF1A (hypoxia inducible factor 1 subunit alpha)
- HTR2B (5-hydroxytryptamine receptor 2B)
- INS (insulin)
- NOS1AP (nitric oxide synthase 1 adaptor protein)
- NPR3 (natriuretic peptide receptor 3)
- NUS1P3 (NUS1 pseudogene 3)
- PIK3CB (phosphatidylinositol-4,5-bisphosphate 3-kinase catalytic subunit beta)
- S100A1 (S100 calcium binding protein A1)
- SCARB1 (scavenger receptor class B member 1)
- TERF2 (telomeric repeat binding factor 2)
- TERT (telomerase reverse transcriptase)
- TNF (tumor necrosis factor)
